# osteosarcoma

Organism: Rattus norvegicus
Source: Alliance of Genome Resources disease annotations
Evidence codes: IAGP association of genotype and phenotype; IEA electronic annotation; IEP expression pattern; IMP mutant phenotype

A bone sarcoma that is located in bone that has material basis in cells of mesenchymal origin. It usually involves bones and less frequently extraosseous sites. It often involves the long bones (particularly distal femur, proximal tibia, and proximal humerus).

Associated genes (33):
- Akap12 (A-kinase anchoring protein 12): marker, IEP PMID:19825367
- Akp3 (alkaline phosphatase 3, intestine, not Mn requiring): implicated via orthology, IEA based on PHO8 (Sce)
- Alpi (alkaline phosphatase, intestinal): implicated via orthology, IEA based on PHO8 (Sce)
- Alpl (alkaline phosphatase, biomineralization associated): implicated via orthology, IEA based on PHO8 (Sce)
- Alpp (alkaline phosphatase, placental): implicated via orthology, IEA based on PHO8 (Sce)
- Brca2 (BRCA2, DNA repair associated): implicated, IAGP PMID:16964288
- Cbl (Cbl proto-oncogene): marker via orthology, IEA based on CBL (Hsa)
- Cdc5l (cell division cycle 5-like): implicated via orthology, IEA based on CDC5L (Hsa)
- Chek2 (checkpoint kinase 2): implicated via orthology, IEA based on CHEK2 (Hsa)
- Cited2 (Cbp/p300 interacting transactivator with ED-rich tail 2): implicated, IAGP PMID:19825367
- Cxcr4 (C-X-C motif chemokine receptor 4): implicated via orthology, IEA based on CXCR4 (Hsa)
- Ddr1 (discoidin domain receptor tyrosine kinase 1): implicated via orthology, IEA based on DDR1 (Hsa) | marker via orthology, IEA based on DDR1 (Hsa)
- E2f1 (E2F transcription factor 1): implicated via orthology, IEA based on E2F1 (Hsa) | marker via orthology, IEA based on E2F1 (Hsa)
- Efemp2 (EGF-like fibulin extracellular matrix protein 2): implicated via orthology, IEA based on EFEMP2 (Hsa)
- Egr1 (early growth response 1): marker via orthology, IEA based on EGR1 (Hsa)
- Ercc1 (ERCC excision repair 1, endonuclease non-catalytic subunit): implicated via orthology, IEA based on ERCC1 (Hsa)
- Ezh2 (enhancer of zeste 2 polycomb repressive complex 2 subunit): implicated via orthology, IEA based on EZH2 (Hsa)
- Gstm5 (glutathione S-transferase, mu 5): implicated via orthology, IEA based on GSTM3 (Hsa)
- Hsd17b10 (hydroxysteroid (17-beta) dehydrogenase 10): marker via orthology, IEA based on HSD17B10 (Hsa)
- Il3 (interleukin 3): implicated, IMP PMID:11268282
- Lzic (leucine zipper and CTNNBIP1 domain containing): marker, IEP PMID:19444910
- Mir494 (microRNA 494): implicated via orthology, IEA based on MIR494 (Hsa)
- Msh2 (mutS homolog 2): marker via orthology, IEA based on MSH2 (Hsa)
- Msh6 (mutS homolog 6): marker via orthology, IEA based on MSH6 (Hsa)
- Mthfr (methylenetetrahydrofolate reductase): implicated via orthology, IEA based on MTHFR (Hsa)
- Nob1 (NIN1 (RPN12) binding protein 1 homolog): implicated via orthology, IEA based on NOB1 (Sce)
- Pramef12 (PRAME family member 12): marker via orthology, IEA based on PRAME (Hsa)
- Pramex1 (PRAME like, X-linked 1): marker via orthology, IEA based on PRAME (Hsa)
- Pth (parathyroid hormone): implicated via orthology, IEA based on PTH (Hsa)
- Ptprb (protein tyrosine phosphatase, receptor type, B): marker via orthology, IEA based on PTPRB (Hsa)
- Rb1 (RB transcriptional corepressor 1): implicated via orthology, IEA based on RB1 (Hsa)
- Serpinf1 (serpin family F member 1): implicated via orthology, IEA based on SERPINF1 (Hsa)
- Tp53 (tumor protein p53): implicated via orthology, IEA based on TP53 (Hsa), Trp53 (Mmu) | implicated, IMP PMID:27528400

Further genes annotated to more specific terms (1):
Ccng1

Identifier: DOID:3347
Synonyms: OSRC; OSTEOBLASTIC OSTEOSARCOMA; osteogenic sarcoma; osteogenic sarcomas; osteoid sarcoma; osteosarcomas
Parent terms: is a bone sarcoma; is a Bone Tissue Neoplasms
Child terms with annotated genes: localized osteosarcoma (1); bone osteosarcoma (1)
